Organism: Homo sapiens
Source: Human Phenotype Ontology gene annotations

Genes with this phenotype in their diseases (10):
- DNM1L (dynamin 1L): encephalopathy, lethal, due to defective mitochondrial peroxisomal fission 1 (OMIM:614388, 1/1)
- DPM1 (dolichyl-phosphate mannosyltransferase subunit 1, catalytic): DPM1-CDG (ORPHA:79322, occasional)
- INPP4A (inositol polyphosphate-4-phosphatase type I A): neurodevelopmental disorder with growth impairment, quadriparesis, and poor or absent speech (OMIM:621354, 1/1)
- PIGA (phosphatidylinositol glycan anchor biosynthesis class A): multiple congenital anomalies-hypotonia-seizures syndrome 2 (OMIM:300868, 2/2)
- PIGB (phosphatidylinositol glycan anchor biosynthesis class B): developmental and epileptic encephalopathy, 80 (OMIM:618580)
- PTPN23 (protein tyrosine phosphatase non-receptor type 23): neurodevelopmental disorder and structural brain anomalies with or without seizures and spasticity (OMIM:618890, 1/1)
- RANBP2 (RAN binding protein 2): Familial acute necrotizing encephalopathy (ORPHA:88619, frequent)
- SPOUT1 (SPOUT domain containing methyltransferase 1): neurodevelopmental disorder with poor growth, seizures, and brain abnormalities (OMIM:621154, 1/6)
- VPS13D (vacuolar protein sorting 13 homolog D): Autosomal recessive cerebellar ataxia-movement disorder syndrome (ORPHA:95434, very frequent)
- VPS41 (VPS41 subunit of HOPS complex): Autosomal recessive cerebellar ataxia-movement disorder syndrome (ORPHA:95434, very frequent)

Further genes annotated to more specific terms (26):
AMPD2 TEFM OPN1MW OPA1 RPGR RNF13 ITPR1 CNGB3 ATF6 CLCN3 ASAH1 PDE6C CLP1 OFD1 PET100 LIM2 ANKH MAB21L1 GNAT2 CCDC88A ASPA SLC39A8 PDE6H VPS4A CNGA3
OPN1LW

Phenotype: Abnormal visual fixation
Any anomaly in the process of ocular fixation, which is the maintaining of the visual gaze on a single location.
Identifier: HP:0025404
Parent terms: is a Abnormality of eye movement
Child terms with annotated genes: Visual fixation instability (16); Eccentric visual fixation (10)
